Organism: Schizosaccharomyces pombe
Source: Gene Ontology annotations
Aspect: biological process
Evidence codes: IEA electronic annotation; ISO sequence orthology

Genes annotated directly (1):
- pdf1 (palmitoyl protein thioesterase/ dolichol pyrophosphate phosphatase fusion protein Pdf1): involved in, ISO

Genes annotated directly: involved in, IEA (6):
- erg9 (squalene synthase Erg9)
- sur2 (sphingosine hydroxylase/sphingolipid delta-4 desaturase Sur2)
- erg25 (C-4 methylsterol oxidase)
- erg31 (C-5 sterol desaturase Erg31)
- ept1 (CDP-alcohol phosphatidyltransferase class-I family protein)
- erg32 (C-5 sterol desaturase Erg32)

Further genes annotated to more specific terms (158):
pga3, gpi14, sac11, pga1, ppt1, ayr1, plh1, ifa38, pld1, cbr1, slc1, SPOM_SPAC630.12, imt3, gpi3, imt1, dpm2, dfg10, its3, lac1, tsc13, erg11, pik1, pgs1, oar2, imt2,
elo1, spo9, gpi17, acl1, fas2, gpi10, kcs1, SPOM_SPAC4H3.09, gpi1, lcb4, gpi18, fit1, erg10, sct1, ptn1, sgp1, cut6, SPOM_SPAPB1A10.07C, ncs1, tsc3, mvd1, fig4, lip5, the4, acl2,
erg27, mlg1, lsb6, cho2, lag1, pvg2, dpm1, bbl1, gpi12, svf1, ccr1, pik3, erg6, gpi15, aur1, SPOM_SPAC227.19C, ole1, eki1, erg4, lip2, ins1, cem1, oca8, gpi13, rer2,
ned1, gpi7, pps1, dpm3, mct1, sac12, cho1, erg5, idi1, scs7, psd3, phs1, erg26, gpi16, syj2, acb1, gpi8, syj1, SPOM_SPCC1450.15, hcs1, crd1, stt4, erg28, etr1, ale1,
ayr2, fab1, cld1, ect1, gup1, css1, svf2, erg2, dga1, lsd90, gpi2, ipk1, pcy1, arv1, atg6, erg1, erg7, vps66, smp3, ptp4, dlp1, psd2, erg8, cyb502, gwt1,
cwh43, dsd1, nus1, arg82, kei1, pbn1, mug84, lcb1, dap1, fps1, gep4, erg24, dps1, ted1, erg12, pis1, vac14, its8, sec59, gaa1, gab1, elo2, vps38, htd2, lcb2,
gpc1, hmg1, ppt2, the13, efr3, fas1, psd1, tam41

GO term: lipid biosynthetic process
The chemical reactions and pathways resulting in the formation of lipids, compounds soluble in an organic solvent but not, or sparingly, in an aqueous solvent.
Identifier: GO:0008610
Synonyms: lipid anabolism; lipid biosynthesis; lipid formation; lipid synthesis; lipogenesis
Parent terms: is a lipid metabolic process; is a biosynthetic process
Child terms with annotated genes: fatty acid biosynthetic process (24); steroid biosynthetic process (26); isoprenoid biosynthetic process (17); phospholipid biosynthetic process (97); glycolipid biosynthetic process (41); sphingolipid biosynthetic process (28); glycerolipid biosynthetic process (78); neutral lipid biosynthetic process (4); fatty acid derivative biosynthetic process (1)
